hemidesmosome assembly
Homo sapiens, miEAA, miRPathDB GO Biological process mature

microRNAs (4):
- hsa-miR-29b-3p
- hsa-miR-29c-3p
- hsa-miR-29a-3p
- hsa-miR-124-3p
